microRNA set: adult heart development
Species: Mus musculus
Database: miEAA, miRPathDB GO Biological process mature

microRNAs (1):
mmu-miR-211-5p
